Disease: Experimental Liver Cirrhosis (part 2 of 2)
Species: Rattus norvegicus
Database: Rat Genome Database disease ontology annotations
Description: Experimentally induced chronic injuries to the parenchymal cells in the liver to achieve a model for LIVER CIRRHOSIS.
Identifier: DOID:9001573
Synonyms: Experimental Hepatic Cirrhosis; Experimental Hepatic Fibrosis; Experimental Liver Cirrhoses
Parent terms: is a liver cirrhosis
Evidence codes: EXP inferred from experiment; IDA direct assay; IEP expression pattern; IMP mutant phenotype; ISO sequence orthology

Genes annotated directly, continued:
- Klf6: ISO from CTD PMID:25380136
- Kmo: ISO from CTD PMID:25380136
- Kng1 (kininogen 1): ISO from CTD PMID:18054572
- Krt18: IEP PMID:21138630; ISO from CTD PMID:15999547
- Krt19: ISO from CTD PMID:25380136
- Krt8: ISO from CTD PMID:17072980
- Ktn1: ISO from CTD PMID:25380136
- Kynu: ISO from CTD PMID:25380136
- L3hypdh: ISO from CTD PMID:25380136
- Laptm5: ISO from CTD PMID:25380136
- Lbh: ISO from CTD PMID:25380136
- Lbp: ISO from CTD PMID:17072980
- Lcn2: ISO from CTD PMID:17072980
- Lcp1: ISO from CTD PMID:25380136
- Lcp2 (lymphocyte cytosolic protein 2): ISO from CTD PMID:25380136
- Ldhb: ISO from CTD PMID:25380136
- Lefty2: ameliorates, ISO PMID:34887753
- Lep: IMP PMID:20509998; ISO from CTD PMID:12586293 | disease progression, ISO PMID:19065677
- Lepr: IEP PMID:23886859
- Lgals1: ISO from CTD PMID:25380136
- Lgals2: ISO from CTD PMID:25380136
- Lgals3: IEP PMID:12646584; ISO from CTD PMID:16549783; ISO PMID:16549783
- Lgalsl (galectin-like): ISO from CTD PMID:25380136
- Lgmn: ISO from CTD PMID:25380136
- Lhfpl6: ISO from CTD PMID:25380136
- Limk2 (LIM domain kinase 2): ISO from CTD PMID:25380136
- Lin7a (lin-7 cell polarity scaffold A): ISO from CTD PMID:25380136
- Lmo2: ISO from CTD PMID:25380136
- Lox: ISO from CTD PMID:25380136
- Loxl2: ISO from CTD PMID:25380136
- Lpl: ISO from CTD PMID:25380136
- Lpxn: ISO from CTD PMID:25380136
- Lrat: ISO from CTD PMID:25380136
- Lrp6: ISO PMID:18006602
- Lrrc28: ISO from CTD PMID:25380136
- Lrrfip1: ISO from CTD PMID:25380136
- Lta4h (leukotriene A4 hydrolase): ISO from CTD PMID:25380136
- Ltb: ISO from CTD PMID:25380136
- Ltbp1: ISO from CTD PMID:25380136
- Lum (lumican): ISO from CTD PMID:25380136
- Lurap1l: ISO from CTD PMID:25380136
- Ly86: ISO from CTD PMID:25380136
- Ly96: ISO from CTD PMID:25380136
- Magee1: ISO from CTD PMID:25380136
- Map1lc3a (microtubule-associated protein 1 light chain 3 alpha): ISO from CTD PMID:25380136
- Map3k8 (mitogen-activated protein kinase kinase kinase 8): ISO from CTD PMID:25380136
- Mapk1: treatment, IEP PMID:27396351
- Mapk3: treatment, IEP PMID:27396351
- Mas1: IEP PMID:19793108
- Mdh1: ISO from CTD PMID:25380136
- Meox2: ISO from CTD PMID:25380136
- Met: IEP PMID:16958060
- Metrnl: ISO from CTD PMID:25380136
- Mfap4: ISO from CTD PMID:25380136
- Mfn2: IEP PMID:25369251 | treatment, IEP PMID:26882442
- Mgat5: ISO from CTD PMID:23798564
- Mgmt: ISO from CTD PMID:25380136
- Mgp: ISO from CTD PMID:25380136
- Mid1ip1: ISO from CTD PMID:25380136
- Mif: IEP PMID:14706927
- Mindy3: ISO from CTD PMID:25380136
- Mir122: treatment, ISO PMID:28987423
- Mir152 (microRNA 152): IEP PMID:31258681 | treatment, ISO PMID:26257392
- Mir17: treatment, IEP PMID:28177765
- Mir182 (microRNA 182): IEP PMID:29323718
- Mir223: ISO PMID:28646120; ISO PMID:31295147; ISO PMID:32003753
- Mir30a: treatment, IDA PMID:29587268
- Mis12: ISO from CTD PMID:25380136
- Mki67: ISO from CTD PMID:25380136
- Mme: ISO from CTD PMID:16085334
- Mmp1: ISO from CTD PMID:12557150
- Mmp13: ISO from CTD PMID:17404313 | treatment, IDA PMID:10623612
- Mmp15: ISO from CTD PMID:25380136
- Mmp2: ISO from CTD PMID:15095483
- Mmp3: IEP PMID:17094476
- Mmp8: ISO from CTD PMID:15057751
- Mmp9: ISO from CTD PMID:15095483
- Mnda: ISO from CTD PMID:25380136
- Mob3a: ISO from CTD PMID:25380136
- Mro: ISO from CTD PMID:25380136
- Msn: ISO from CTD PMID:25380136
- mt-Cytb: IEP PMID:2836123
- Mt1a: ISO from CTD PMID:17072980
- Mt2: ISO from CTD PMID:25380136
- Mtmr7: ISO from CTD PMID:25380136
- Mtor: treatment, IEP PMID:25454463
- Mvp (major vault protein): ISO from CTD PMID:25380136
- Myadm: ISO from CTD PMID:25380136
- Myc: ISO from CTD PMID:25380136
- Myl9: ISO from CTD PMID:25380136
- Myo1c: ISO from CTD PMID:25380136
- Myo1f: ISO from CTD PMID:25380136
- Myo5a: ISO from CTD PMID:25380136
- Myoc (myocilin): ISO from CTD PMID:25380136
- Nagk: ISO from CTD PMID:25380136
- Nap1l5: ISO from CTD PMID:25380136
- Nat8: ISO from CTD PMID:25380136
- Nbea: ISO from CTD PMID:25380136
- Nckap1l: ISO from CTD PMID:25380136
- Ncor2: ISO from CTD PMID:25380136
- Ndrg1: ISO from CTD PMID:25380136
- Ndrg2: ISO from CTD PMID:25380136
- Nectin2: ISO from CTD PMID:25380136
- Nek6: ISO from CTD PMID:25380136
- Nfe2l2: ISO from CTD PMID:23341968
- Nfkbia: ISO from CTD PMID:26806094
- Nfkbie: ISO from CTD PMID:25380136
- Nfkbiz: ISO from CTD PMID:25380136
- Nhsl3: ISO from CTD PMID:25380136
- Nid1: ISO from CTD PMID:25380136
- Nid2: ISO from CTD PMID:25380136
- Nipal2: ISO from CTD PMID:25380136
- Nlrc5: ISO from CTD PMID:26806094
- Nmi: ISO from CTD PMID:25380136
- Noct: ISO from CTD PMID:25380136
- Nos2 (nitric oxide synthase 2): IEP PMID:10353629; IEP PMID:10784593; ISO from CTD PMID:18380797
- Nos3: IEP PMID:17481668; IEP PMID:17918268; ISO from CTD PMID:18555214
- Nox4: ISO from CTD PMID:25380136
- Npas2 (neuronal PAS domain protein 2): ISO from CTD PMID:25380136
- Npdc1: ISO from CTD PMID:25380136
- Nqo2: ISO from CTD PMID:25380136
- Nr0b2: ISO from CTD PMID:17072980
- Nr1h4 (nuclear receptor subfamily 1, group H, member 4): IEP PMID:24259407 | treatment, IMP PMID:15980055; IMP PMID:27993716
- Nrep: ISO from CTD PMID:25380136
- Nrg1: ISO from CTD PMID:25380136
- Nrros: ISO from CTD PMID:25380136
- Nsmf: ISO from CTD PMID:25380136
- Nt5e (5' nucleotidase, ecto): ISO from CTD PMID:18263696
- Nudt16: ISO from CTD PMID:25380136
- Nupr1: ISO from CTD PMID:25380136
- Oat: ISO from CTD PMID:25380136
- Obp3: EXP from CTD PMID:17072980
- Ogg1: treatment, IEP PMID:23053977
- Olfml2b: ISO from CTD PMID:25380136
- Olfml3: ISO from CTD PMID:25380136
- Olr59: EXP from CTD PMID:25380136
- Osgin1: ISO from CTD PMID:25380136
- Osm (oncostatin M): ISO from CTD PMID:17640959
- Otc: IEP PMID:7865721; ISO from CTD PMID:25380136
- Otub2: ISO from CTD PMID:25380136
- Otulinl: ISO from CTD PMID:25380136
- P2rx7: ISO from CTD PMID:37802476
- Palmd: ISO from CTD PMID:25380136
- Pamr1: ISO from CTD PMID:25380136
- Paqr9 (progestin and adipoQ receptor family member 9): ISO from CTD PMID:25380136
- Pc: ISO from CTD PMID:17072980
- Pck1: ISO from CTD PMID:17072980
- Pck2: ISO from CTD PMID:25380136
- Pdgfa: ISO from CTD PMID:25380136
- Pdgfra: ISO from CTD PMID:25380136 | treatment, IDA PMID:17382907
- Pdgfrb: IMP PMID:15077122; ISO from CTD PMID:15623374 | treatment, IMP PMID:18466260
- Pdxk: IEP PMID:3225873
- Pdzrn3: ISO from CTD PMID:25380136
- Pea15: ISO from CTD PMID:25380136
- Pfkp: ISO from CTD PMID:25380136
- Pfn1: ISO from CTD PMID:25380136
- Pgf: ISO PMID:21520176 | disease progression, IEP PMID:17935226
- Pkd2: ISO from CTD PMID:25380136
- Pklr: ISO from CTD PMID:25380136
- Pla2g12a: ISO from CTD PMID:25380136
- Pla2g4a: IEP PMID:17459512; ISO from CTD PMID:25380136
- Plac8: ISO from CTD PMID:25380136
- Plat: IDA PMID:20035854; ISO from CTD PMID:25380136
- Plau: IDA PMID:20035854; IEP PMID:20035854; ISO PMID:16958060; 1 more | treatment, IMP PMID:23018346
- Pld4: ISO from CTD PMID:25380136
- Plek: ISO from CTD PMID:25380136
- Plekhb1: ISO from CTD PMID:25380136
- Plekhh1: ISO from CTD PMID:25380136
- Plg: ISO from CTD PMID:14716496
- Plin2 (perilipin 2): ISO from CTD PMID:25380136
- Plin3: ISO from CTD PMID:25380136
- Plod2: ISO from CTD PMID:25380136
- Plpp2: ISO from CTD PMID:25380136
- Plscr1: ISO from CTD PMID:25380136
- Pltp: ISO from CTD PMID:25380136
- Pmepa1: ISO from CTD PMID:25380136
- Pomc: ISO from CTD PMID:16508911
- Pparg: IMP PMID:18594976 | treatment, IDA PMID:22529699
- Ppp1r18: ISO from CTD PMID:25380136
- Ppp1r3b: ISO from CTD PMID:25380136
- Ppp1r3c: ISO from CTD PMID:25380136
- Praf2: ISO from CTD PMID:25380136
- Prkcb: ISO from CTD PMID:25380136
- Prkcd: ISO from CTD PMID:25380136
- Prkn (parkin RBR E3 ubiquitin protein ligase): treatment, IEP PMID:26882442
- Prlr: ISO from CTD PMID:25380136
- Prnp: ISO from CTD PMID:25380136
- Procr (protein C receptor): ISO from CTD PMID:25380136
- Prodh1: ISO from CTD PMID:25380136
- Prodh2: ISO from CTD PMID:25380136
- Pros1: IEP PMID:16995903
- Prr13: ISO from CTD PMID:25380136
- Prtfdc1: ISO from CTD PMID:25380136
- Prtg: ISO from CTD PMID:25380136
- Prune2: ISO from CTD PMID:25380136
- Psmb10: ISO from CTD PMID:25380136
- Psmb8: ISO from CTD PMID:25380136
- Psmb9: ISO from CTD PMID:25380136
- Psme2: ISO from CTD PMID:25380136
- Pstpip1: ISO from CTD PMID:25380136
- Ptafr: ISO from CTD PMID:25380136
- Pter: ISO from CTD PMID:25380136
- Ptger2: ISO from CTD PMID:25380136
- Ptgs1: ISO from CTD PMID:25380136
- Ptgs2: ISO from CTD PMID:17565644
- Ptk2: IEP PMID:15378782
- Ptn: ISO from CTD PMID:25380136
- Ptpn1: ISO from CTD PMID:26739621
- Ptpn18: ISO from CTD PMID:25380136
- Ptprc: ISO from CTD PMID:25380136
- Ptprd (protein tyrosine phosphatase, receptor type, D): ISO from CTD PMID:25380136
- Ptpro: ISO from CTD PMID:25380136
- Ptrh1: ISO from CTD PMID:25380136
- Ptrhd1: ISO from CTD PMID:25380136
- Pxdn: ISO from CTD PMID:25380136
- Pycard: ISO from CTD PMID:25380136
- Pycr1: ISO from CTD PMID:25380136
- R3hdm2: ISO from CTD PMID:25380136
- Rab30: ISO from CTD PMID:25380136
- Rab31: ISO from CTD PMID:25380136
- Rab32: ISO from CTD PMID:25380136
- Rab40b: ISO from CTD PMID:25380136
- Rab8b: ISO from CTD PMID:25380136
- Rabgap1l: ISO from CTD PMID:25380136
- Rac2: ISO from CTD PMID:25380136
- Ramp1: ISO from CTD PMID:25380136
- Ramp2: IEP PMID:16713642
- Rarres1: ISO from CTD PMID:25380136
- Rassf4: ISO from CTD PMID:25380136
- Rbl2 (RB transcriptional corepressor like 2): ISO from CTD PMID:25380136
- Rbm3: ISO from CTD PMID:25380136
- Rbp4: IEP PMID:17337499
- Rcn1: ISO from CTD PMID:25380136
- Rcn2: ISO from CTD PMID:25380136
- Rcsd1 (RCSD domain containing 1): ISO from CTD PMID:25380136
- Rdh10: ISO from CTD PMID:25380136
- Rdh13: ISO from CTD PMID:27865848
- Reck: ISO from CTD PMID:25380136
- Reep5: ISO from CTD PMID:25380136
- Rela: ISO from CTD PMID:26806094
- Rell1: ISO from CTD PMID:25380136
- Reln: IEP PMID:18449964
- Rgn: ISO from CTD PMID:17072980
- Rgs10: ISO from CTD PMID:25380136
- Rgs2: ISO from CTD PMID:25380136
- Rgs3: ISO from CTD PMID:25380136
- Rgs5 (regulator of G-protein signaling 5): ISO from CTD PMID:25380136
- Rhoa: IEP PMID:17596891
- Rhoq: ISO from CTD PMID:25380136
- Rida: treatment, IDA PMID:23075396
- Rit1: ISO from CTD PMID:25380136
- Rmdn2: ISO from CTD PMID:25380136
- Rmnd5b: ISO from CTD PMID:25380136
- Rnase4: ISO from CTD PMID:17072980
- Rnasel: ISO from CTD PMID:25380136
- Rnf39: ISO from CTD PMID:25380136
- Robo2: ISO from CTD PMID:25380136
- Rph3al: ISO from CTD PMID:17072980
- Rsrp1 (arginine and serine rich protein 1): ISO from CTD PMID:25380136
- RT1-Ba: EXP from CTD PMID:25380136
- RT1-CE5: EXP from CTD PMID:25380136
- RT1-Da: EXP from CTD PMID:25380136
- RT1-Db1: EXP from CTD PMID:25380136
- RT1-DMa: EXP from CTD PMID:25380136
- RT1-DMb: EXP from CTD PMID:25380136
- RT1-M3-1: EXP from CTD PMID:25380136
- Rtn4: ISO from CTD PMID:25380136
- Rtp3: ISO from CTD PMID:25380136
- Rxra (retinoid X receptor alpha): ISO PMID:15566521
- S100a10: ISO from CTD PMID:25380136
- S100a11: ISO from CTD PMID:25380136
- S100a6: ISO from CTD PMID:25380136
- S100a9: ISO from CTD PMID:25380136
- S1pr1: ISO from CTD PMID:25380136
- Samd11: ISO from CTD PMID:25380136
- Sash3: ISO from CTD PMID:25380136
- Scd2: ISO from CTD PMID:25380136
- Sdr42e1: ISO from CTD PMID:25380136
- Sds: ISO from CTD PMID:25380136
- Sectm1b: ISO from CTD PMID:25380136
- Selenom: ISO from CTD PMID:25380136
- Selenop: ISO from CTD PMID:25380136
- Selenow: ISO from CTD PMID:25380136
- Selp: IEP PMID:19333758
- Sema6d (semaphorin 6D): ISO from CTD PMID:25380136
- Senp2 (SUMO specific peptidase 2): ISO from CTD PMID:29535048
- Serpina4: ISO from CTD PMID:25380136
- Serpina6 (serpin family A member 6): ISO from CTD PMID:25380136
- Serpina7: ISO from CTD PMID:25380136
- Serpinb9: ISO from CTD PMID:25380136
- Serpinc1: treatment, ISO PMID:16124052
- Serpinh1: ISO from CTD PMID:18376398
- Sez6: ISO from CTD PMID:25380136
- Sgcb: ISO from CTD PMID:25380136
- Sgk2: ISO from CTD PMID:25380136
- Sh3bgrl3: ISO from CTD PMID:25380136
- Shcbp1: ISO from CTD PMID:25380136
- Shisa3: ISO from CTD PMID:25380136
- Sirt1: ISO from CTD PMID:26435214
- Skap2: ISO from CTD PMID:25380136
- Skil: IEP PMID:19189315
- Sla: ISO from CTD PMID:25380136
- Slamf9: ISO from CTD PMID:25380136
- Slc10a1: ISO from CTD PMID:17072980
- Slc12a3: IEP PMID:15956070
- Slc15a3: ISO from CTD PMID:25380136
- Slc17a1: ISO from CTD PMID:17072980
- Slc17a2: ISO from CTD PMID:25380136
- Slc19a2: ISO from CTD PMID:25380136
- Slc20a1 (solute carrier family 20 member 1): ISO from CTD PMID:25380136
- Slc22a23: ISO from CTD PMID:25380136
- Slc22a30 (solute carrier family 22 member 30): ISO from CTD PMID:25380136
- Slc22a8: ISO from CTD PMID:25380136
- Slc23a1: ISO from CTD PMID:25380136
- Slc25a13: ISO from CTD PMID:25380136
- Slc25a24: ISO from CTD PMID:25380136
- Slc25a30: ISO from CTD PMID:25380136
- Slc25a4: ISO from CTD PMID:25380136
- Slc37a4: ISO from CTD PMID:17072980
- Slc39a6: ISO from CTD PMID:25380136
- Slc39a8 (solute carrier family 39 member 8): ISO from CTD PMID:25380136
- Slc43a2: ISO from CTD PMID:25380136
- Slc44a2: ISO from CTD PMID:25380136
- Slc46a1 (solute carrier family 46 member 1): ISO from CTD PMID:25380136
- Slc4a4: ISO from CTD PMID:25380136
- Slc66a3: ISO from CTD PMID:25380136
- Slc7a1: ISO from CTD PMID:25380136
- Slfn2: ISO from CTD PMID:25380136
- Smad1: IEP PMID:16447265
- Smad2: ISO from CTD PMID:16570350
- Smad3: treatment, IEP PMID:25691930; IEP PMID:30346985
- Smad4: ISO from CTD PMID:16570350 | treatment, IEP PMID:19824107
- Smarcc1: ISO from CTD PMID:25380136
- Smc2: ISO from CTD PMID:25380136
- Smc5: ISO from CTD PMID:25380136
- Smoc1 (SPARC related modular calcium binding 1): ISO from CTD PMID:25380136
- Smoc2: ISO from CTD PMID:25380136
- Snap23 (synaptosome associated protein 23): ISO from CTD PMID:25380136
- Snap29: ISO from CTD PMID:25380136
- Snx7: ISO from CTD PMID:25380136
- Soat1: ISO from CTD PMID:25380136
- Socs1: ISO from CTD PMID:15197228
- Socs2 (suppressor of cytokine signaling 2): ISO from CTD PMID:25380136
- Sox4: ISO from CTD PMID:25380136
- Sp140: ISO from CTD PMID:25380136
- Sparc: IEP PMID:8786698; IMP PMID:18615449; ISO from CTD PMID:18615449
- Spin2a: ISO from CTD PMID:17072980
- Spp1: IDA PMID:16221502
- Spsb4: ISO from CTD PMID:25380136
- Sptan1: ISO from CTD PMID:25380136
- Srd5a1: ISO from CTD PMID:25380136
- Srebf1: ISO from CTD PMID:25380136
- Srgn: ISO from CTD PMID:25380136
- Sri: ISO from CTD PMID:25380136
- Srr: ISO from CTD PMID:25380136
- St14: ISO from CTD PMID:25380136
- Stac3: ISO from CTD PMID:25380136
- Stard13: ISO from CTD PMID:25380136
- Stat3 (signal transducer and activator of transcription 3): treatment, IDA PMID:30346985
- Stat5a: treatment, IDA PMID:30346985
- Stau2: ISO from CTD PMID:25380136
- Steap4: ISO from CTD PMID:25380136
- Stk10: ISO from CTD PMID:25380136
- Sult1e1: ISO from CTD PMID:17072980
- Sult2a1: ISO from CTD PMID:17072980
- Synrg: ISO from CTD PMID:25380136
- Tagln2: ISO from CTD PMID:25380136
- Tap2: ISO from CTD PMID:25380136
- Tax1bp3: ISO from CTD PMID:25380136
- Tbc1d9 (TBC1 domain family member 9): ISO from CTD PMID:25380136
- Tcf20: ISO from CTD PMID:25380136
- Tcf4 (transcription factor 4): ISO from CTD PMID:25380136
- Tert: IEP PMID:20353272
- Tes: ISO from CTD PMID:25380136
- Tf: IEP PMID:22464783; ISO from CTD PMID:15650968
- Tfec: ISO from CTD PMID:25380136
- Tfpi2 (tissue factor pathway inhibitor 2): ISO from CTD PMID:25380136
- Tgfb1: IEP PMID:16009107; ISO from CTD PMID:12586293; ISO PMID:28465467 | onset, IEP PMID:30243650 | treatment, IEP PMID:30092114; ISO PMID:27528511; ISO PMID:28390311
- Tgfb3: ISO from CTD PMID:25380136
- Tgfbr1: IEP PMID:16009107; IMP PMID:15723089
- Tgfbr2: IDA PMID:16627068; ISO from CTD PMID:15942678 | treatment, IEP PMID:30346985
- Th: IEP PMID:18457899
- Thbd: IEP PMID:21112949; ISO from CTD PMID:25380136
- Thpol1: IEP PMID:9794189
- Thyn1: ISO from CTD PMID:25380136
- Tial1: ISO from CTD PMID:25380136
- Timp1: IEP PMID:8707259; ISO from CTD PMID:16507762
- Timp2: ISO from CTD PMID:25380136
- Tkfc: ISO from CTD PMID:25380136
- Tlr2: treatment, IDA PMID:22683883; ISO PMID:27601294
- Tlr3 (toll-like receptor 3): ISO PMID:27178735
- Tlr4: ISO from CTD PMID:25380136 | treatment, IDA PMID:22683883; ISO PMID:27601294
- Tm6sf1: ISO from CTD PMID:25380136
- Tmbim1: ISO from CTD PMID:25380136
- Tmem106a: ISO from CTD PMID:25380136
- Tmem165: ISO from CTD PMID:25380136
- Tmem178a: ISO from CTD PMID:25380136
- Tmem184b: ISO from CTD PMID:25380136
- Tmem43: ISO from CTD PMID:25380136
- Tmem65: ISO from CTD PMID:25380136
- Tmsb10: ISO from CTD PMID:25380136
- Tnf: ISO from CTD PMID:16085334; ISO PMID:28465467 | treatment, IEP PMID:24383550
- Tnfaip8: ISO from CTD PMID:25380136
- Tnfrsf12a: ISO from CTD PMID:25380136
- Tor4a: ISO from CTD PMID:25380136
- Tpm1: ISO from CTD PMID:25380136
- Tpm3: ISO from CTD PMID:25380136
- Tpm4: ISO from CTD PMID:25380136
- Trafd1: ISO from CTD PMID:25380136
- Trak2: ISO from CTD PMID:25380136
- Trib3: ISO from CTD PMID:25380136
- Trim24: ISO from CTD PMID:25380136
- Trim59: ISO from CTD PMID:25380136
- Trpv1: ISO from CTD PMID:17043671
- Tsc22d1 (TSC22 domain family, member 1): ISO from CTD PMID:25380136
- Tspan8: ISO from CTD PMID:25380136
- Tspo (translocator protein): ISO from CTD PMID:25380136
- Tstd3: ISO from CTD PMID:25380136
- Ttc36: ISO from CTD PMID:25380136
- Tubb6: ISO from CTD PMID:25380136
- Tusc3: ISO from CTD PMID:25380136
- Tyrobp (transmembrane immune signaling adaptor Tyrobp): ISO from CTD PMID:25380136
- U2surp: ISO from CTD PMID:25380136
- U2surp-ps1: EXP from CTD PMID:25380136
- Ubd: ISO from CTD PMID:25380136
- Ugcg (UDP-glucose ceramide glucosyltransferase): ISO from CTD PMID:25380136
- Ugt2b: EXP from CTD PMID:25380136
- Unc5cl: ISO from CTD PMID:25380136
- Unc93b1: ISO from CTD PMID:25380136
- Vasp: ISO from CTD PMID:25380136
- Vav1: ISO from CTD PMID:25380136
- Vegfa: ISO from CTD PMID:18416461
- Vim: IEP PMID:29323718; ISO from CTD PMID:25380136
- Vipr1: ISO from CTD PMID:25380136
- Vopp1: ISO from CTD PMID:25380136
- Vsir: ISO from CTD PMID:25380136
- Vwf: IEP PMID:7531171; ISO from CTD PMID:28527913
- Wfdc2: ISO from CTD PMID:25380136
- Wfdc21: ISO from CTD PMID:25380136
- Wipf1: ISO from CTD PMID:25380136
- Wls: ISO from CTD PMID:25380136
- Xpnpep2: ISO from CTD PMID:25380136
- Xtbd1: ISO from CTD PMID:25380136
- Ybx1: ISO from CTD PMID:16012952
- Ypel3 (yippee-like 3): ISO from CTD PMID:25380136
- Ywhag: ISO from CTD PMID:25380136
- Ywhaz (tyrosine 3-monooxygenase/tryptophan 5-monooxygenase activation protein, zeta): ISO from CTD PMID:25380136
- Zbtb4 (zinc finger and BTB domain containing 4): ISO from CTD PMID:25380136
- Zdhhc13: ISO from CTD PMID:25380136
- Zdhhc2: ISO from CTD PMID:25380136
- Zeb2: ISO from CTD PMID:25380136
- Zfp37: ISO from CTD PMID:25380136
- Zfyve16 (zinc finger FYVE-type containing 16): ISO from CTD PMID:25380136
